# gsdmb

Organism: Homo sapiens
Source: Harmonizome dataset GeneRIF Biological Term Annotations
Set type: biological term
Association: gene-biological term associations from literature-supported statements describing functions of genes
Measurement: association by literature curation

gasdermin B. This gene encodes a member of the gasdermin-domain containing protein family. Other gasdermin-family genes are implicated in the regulation of apoptosis in epithelial cells, and are linked to cancer. Multiple transcript variants encoding different isoforms have been found for this gene. Additional variants have been described, but they are candidates for nonsense-mediated mRNA decay (NMD) and are unlikely to be protein-coding. [provided by RefSeq, Sep 2009] (NCBI Entrez Gene Database, 55876)

Genes (4):
- LYRM9 (LYR motif containing 9)
- GSDMB (gasdermin B)
- NOS2 (nitric oxide synthase 2)
- GSDMA (gasdermin A)
